Organism: Homo sapiens
Source: Harmonizome dataset HMDB Metabolites of Enzymes
Set type: metabolite
Association: protein-metabolite associations by manual literature curation
Measurement: association by literature curation

Genes (17):
CYP11A1 TAF4 CYP27B1 CYP2R1 CYP1A1 CYP24A1 NCOA6 CYP2B6 CYP3A4 VDR CYP27A1 CYP2C9 CYP2J2 CYP2C19 CYP2C8 CYP2D6 NCOA3

Gene set: Vitamin D3
Link: http://www.hmdb.ca/metabolites/HMDB00876
